# positive regulation of trophectodermal cell proliferation

Organism: Mus musculus
Source: Gene Ontology annotations
Aspect: biological process
Evidence codes: IEA electronic annotation; ISO sequence orthology

Any process that activates or increases the frequency, rate or extent of trophectodermal cell proliferation.

Genes annotated directly (1):
- Igf1 (insulin-like growth factor 1): involved in, IEA; ISO

Identifier: GO:1904075
Synonyms: positive regulation of trophectoderm cell proliferation; up regulation of trophectoderm cell proliferation; up regulation of trophectodermal cell proliferation; up-regulation of trophectoderm cell proliferation; up-regulation of trophectodermal cell proliferation; upregulation of trophectoderm cell proliferation
Parent terms: is a positive regulation of cell population proliferation; is a regulation of trophectodermal cell proliferation
Regulates: positively regulates trophectodermal cell proliferation
